# abnormal primitive streak regression

Organism: Mus musculus
Source: Mouse Genome Informatics, Mammalian Phenotype annotations of single-gene genotypes

any anomaly in the process by which the primitive streak disappears during gastrulation, when the node moves back to a posterior position

Genes whose perturbation gives this phenotype (1):
- am (amputated): am/am PMID:670860

Identifier: MP:0010048
Parent terms: is a abnormal primitive streak morphology
